GO term: indole-3-glycerol-phosphate synthase activity
Species: Arabidopsis thaliana
Database: Gene Ontology annotations
Description: Catalysis of the reaction: 1-(2-carboxyphenylamino)-1-deoxy-D-ribulose 5-phosphate = 1-(indol-3-yl)glycerol 3-phosphate + CO2 + H2O.
Identifier: GO:0004425
Parent terms: is a carboxy-lyase activity
Aspect: molecular function
Evidence codes: EXP inferred from experiment; IBA biological aspect of ancestor; IEA electronic annotation

Genes annotated directly (2):
- AT2G04400 (Aldolase-type TIM barrel family protein): enables, EXP PMID:7610197; IEA; IBA
- AT5G48220 (Aldolase-type TIM barrel family protein): enables, IEA; IBA
